Transcription factor: ZSCAN16 (zinc finger and SCAN domain containing 16)
Species: Homo sapiens
Database: ChEA3 tissue library, endocrine glands
Content: genes co-expressed with the factor in samples of this tissue

Co-expressed genes (300):
S100P AC010132.11 HMGN1P3 RP4-734P14.4 IMPG1 PRSS3P3 IGHV7-81 GAPDHP19 ATP6V1E1P1 EI24P2 ABCC6P2 SMARCE1P6 CTD-2200P10.1 TRAPPC2P3 RP11-107F6.4 PGAM4 RP11-543E8.2 RP11-536C10.1 RPL23AP41 ALG1L15P GSTA7P PRDX2P4 UBBP3 RP11-178D12.2 RPS15AP17
PHB1P4 FDPSP3 FTLP17 RP11-471B18.1 RP11-255B23.1 RP11-569A2.2 CFHR4 MTX1LP AC074117.13 ABCC6P1 HMGN2P36 STRADBP1 NPM1P4 TBCAP1 AC007386.3 RPS23P9 RP11-14K2.1 RPL35AP35 QRSL1P3 PPIAP2 NHP2P1 RP11-430L17.1 CSTA CTB-162E12.1 SMARCE1P1
RP11-1109M24.14 RP11-373E16.1 PGAM1P2 RHEBP1 CHCHD2P7 ATP5MC2P1 ABC13-48559800H2.1 RP11-84O12.2 RP13-383K5.4 FDPSP5 RP11-62J1.3 S100A11P2 HNRNPKP2 GAPDHP63 AC016734.2 ELOBP2 RP11-137N23.1 RP11-415K20.1 TUBB2B AC104532.2 PRR13P2 CAMK1G MUC5AC RP11-81A1.3 MTCO1P45
LRRC37A13P C16orf86 RPL29P28 AC003080.4 RPL32P29 DCLRE1B CTD-2194F4.2 AC021016.7 TGM3 RP11-369G6.2 ARF4P1 AC140076.1 TUBB4BP3 RP11-183G22.1 AC009948.7 TUBB8P9 RPL18P13 RP11-766H1.1 RPL35P1 MIX23P3 RPL7P26 RP11-436J20.1 RP11-296P7.4 RPS10P5 RPL19P21
BCRP1 SLC25A5P3 RP11-327P2.7 HMGN1P35 FOXP3 HSPE1P6 RPL36AP51 RP11-449L13.2 RPL29P14 EEF1A1P34 GSTA12P RP1-292B18.1 RP11-247I13.3 RP11-79L9.2 PEX11G RP11-832N8.1 ANKRD31 RPL3P8 SULT2B1 PINX1 RP11-512M8.5 POMGNT2 GAPDHP23 RPS18P13 SPAG4
FTCD RPL3P3 ZNF222 ABCC11 RBBP4P5 RP13-585F24.1 AC010733.5 CHCHD2P2 RPS10P14 GAPDHP2 RP11-79D8.2 ZNF416 RP11-133N21.7 RP4-575N6.2 OR7E59P RBBP4P4 RPSAP61 RPL5P28 SNRPD2P1 RBBP4P1 TPT1P9 MSRB1 RP11-736N17.11 EEF1A1P1 RP11-630I5.1
SLX9 RGS22 PRDX3P1 GCNA RP11-941H19.2 ATP5MC2P4 LLNLR-285B5.1 RPS2P55 RP11-771F20.1 TMX2-CTNND1 GAPDHP21 RPS15AP1 RPL31P28 CHCHD2P8 GAPDHP61 RP11-115A15.2 EEF1A1P17 AKR1B1P4 ATP5MGP3 RPL5P24 RPL4P1 RMDN3 ATP5F1BP1 RPL23AP58 MYL6P5
DUSP26 CDK20 RPL13P6 SERINC4 GAPDHP64 RP11-346C16.4 RP11-514P8.7 CCDC71 RPL4P5 RP11-92K2.2 CTD-2501B8.5 FAM229B H2AZP1 ECE2 ZNF687 AKR1B1P2 FAM89A RPL21P43 ZNF833P WDR83 RP11-79E3.1 CLEC4GP1 RP3-393P12.1 EEF1DP1 TUFMP1
SSR4P1 NMRK2 FAAP100 PRR13P5 ASB1 RPL5P23 RANP1 ANO7 TOMM22 RAB6C-AS1 CTD-3214H19.4 MAPK7 HSPB1P2 GAPDHP40 RPL18AP16 RPL17P50 CTD-2267D19.4 DHX38 TUBB2BP1 RPS3AP41 MTFP1 TEKT3 RP11-120J4.1 RP11-190C22.1 GAPDHP38
RPL10AP2 RP11-367G18.2 GOT2P3 RPS7P11 FAM174A DDX28 RPLP1P11 C22orf23 RPL13AP3 RP11-24H1.1 RPL5P3 RPS26P13 C7orf25 RPSAP3 RP11-204K16.1 RPL32P9 RPL17P33 MAP1LC3C RP11-329A14.1 BCRP3 AC004556.1 RPL5P29 FTH1P7 ELOVL3 RPS17P5
RPL21P39 NAXD RP11-153M3.1 RP11-264F23.1 FBXL15 MT1A RP11-889L3.4 RPS3AP49 EEF1A1P30 TPI1P2 RP4-706A16.3 RPSAP5 ADCK5 FKBP1C RP11-144L1.8 STX4 PPOX RP1-199J3.5 RPL23AP34 CDH26 PPP1R1C RPL7AP4 XXYAC-YRM2136_A.2 RP11-824M15.3 CRTC2
PANX2 PPIAP13 H3-5 MED27 MMP24 ACOT7 ANAPC7 SUV39H2 AVPI1 RPS3AP26 AQP8 ATP5MF-PTCD1 CMTM3 HSPA8P1 MT1JP RPL7P2 RP11-490H24.5 RP11-391L3.5 PAH RP11-69L16.5 VPS72 RP11-112J1.1 NUDT16 GPR4 STPG4
